microRNA set: Alzheimer disease
Species: Mus musculus
Database: miEAA, MNDR precursor

microRNAs (113):
mmu-let-7g mmu-mir-383 mmu-mir-433 mmu-mir-423 mmu-let-7e mmu-mir-540 mmu-mir-1298 mmu-mir-96 mmu-mir-143 mmu-mir-186 mmu-mir-328 mmu-mir-153 mmu-mir-27a mmu-mir-125a mmu-mir-204 mmu-mir-200a mmu-mir-574 mmu-mir-30d mmu-mir-211 mmu-mir-666 mmu-mir-770 mmu-mir-20b mmu-mir-99b mmu-mir-342 mmu-mir-429
mmu-mir-29c mmu-mir-29a mmu-mir-6540 mmu-mir-671 mmu-mir-1249 mmu-mir-148a mmu-mir-155 mmu-mir-98 mmu-mir-331 mmu-mir-30b mmu-mir-192 mmu-mir-151 mmu-mir-223 mmu-mir-101a mmu-mir-26b mmu-mir-455 mmu-mir-144 mmu-mir-200c mmu-mir-34c mmu-mir-146a mmu-mir-221 mmu-mir-375 mmu-mir-338 mmu-mir-7b mmu-mir-183
mmu-mir-700 mmu-mir-409 mmu-mir-141 mmu-mir-146b mmu-mir-449a mmu-mir-483 mmu-mir-206 mmu-mir-101b mmu-mir-384 mmu-mir-134 mmu-mir-193b mmu-mir-106b mmu-mir-873a mmu-mir-330 mmu-mir-99a mmu-mir-34b mmu-mir-188 mmu-mir-298 mmu-mir-1843b mmu-mir-489 mmu-mir-27b mmu-mir-320 mmu-mir-181c mmu-mir-15a mmu-mir-33
mmu-mir-100 mmu-mir-325 mmu-mir-22 mmu-mir-376b mmu-mir-485 mmu-mir-10b mmu-mir-346 mmu-mir-107 mmu-mir-361 mmu-mir-369 mmu-mir-673 mmu-mir-32 mmu-mir-382 mmu-mir-294 mmu-mir-92b mmu-mir-139 mmu-mir-543 mmu-mir-182 mmu-mir-30a mmu-let-7b mmu-mir-137 mmu-mir-501 mmu-mir-147 mmu-mir-200b mmu-mir-132
mmu-let-7i mmu-mir-187 mmu-mir-301b mmu-mir-434 mmu-mir-191 mmu-mir-129-1 mmu-let-7d mmu-mir-20a mmu-mir-222 mmu-mir-185 mmu-mir-15b mmu-mir-34a mmu-mir-133b
